LIM2 (Homo sapiens): relations recorded in curated interaction databases

LIM2 interacts with ACTA2 (IntAct/BioGRID) [PMID 28514442, 33961781]; LGALS3 (HPRD) [PMID 11532191].